Organism: Xenopus laevis
Source: Gene Ontology annotations
Aspect: biological process
Evidence codes: IEA electronic annotation

Genes annotated directly (2):
- aarsd1.L: acts upstream of or within, IEA
- aars2.L: acts upstream of or within, IEA

GO term: alanyl-tRNA aminoacylation
The process of coupling alanine to alanyl-tRNA, catalyzed by alanyl-tRNA synthetase. The alanyl-tRNA synthetase is a class-II synthetases. The activated amino acid is transferred to the 3'-OH group of an alanine accetping tRNA.
Identifier: GO:0006419
Parent terms: is a tRNA aminoacylation for protein translation
